Phenotype: decreased vocalization
Species: Rattus norvegicus
Database: Rat Genome Database, Mammalian Phenotype annotations
Description: decrease in the production of vocal sound
Identifier: MP:0020351
Synonyms: reduced vocalization
Parent terms: is a abnormal vocalization

Genes whose perturbation gives this phenotype (2):
- Ube3a (ubiquitin protein ligase E3A): PMID:32066685
- Pax6 (paired box 6): PMID:21203536
